Organism: Bos taurus
Source: Gene Ontology annotations
Aspect: biological process
Evidence codes: ISS sequence or structural similarity

Genes annotated directly (1):
- VIP (vasoactive intestinal peptide): involved in, ISS

GO term: prolactin secretion
The regulated release of prolactin, a peptide hormone that stimulates lactation, from secretory granules in the anterior pituitary.
Identifier: GO:0070459
Parent terms: is a protein secretion; is a peptide hormone secretion
